Organism: Homo sapiens
Source: miEAA, NPInter mature

microRNAs (27):
hsa-miR-10b-3p hsa-miR-130a-3p hsa-miR-130b-3p hsa-miR-138-2-3p hsa-miR-152-3p hsa-miR-154-3p hsa-miR-18a-3p hsa-miR-18b-5p hsa-miR-21-3p hsa-miR-219a-5p hsa-miR-223-3p hsa-miR-299-3p hsa-miR-301a-3p hsa-miR-301b-3p hsa-miR-3666 hsa-miR-370-3p hsa-miR-425-5p hsa-miR-4295 hsa-miR-4458 hsa-miR-454-3p hsa-miR-4735-5p hsa-miR-4782-5p hsa-miR-491-3p hsa-miR-493-5p hsa-miR-542-3p
hsa-miR-6835-3p hsa-miR-6893-3p

microRNA set: AGO2
